Relations of Homo sapiens SFRP4 in curated interaction databases, through Pathway Commons

SFRP4 interacts with AKAP11 (BioGRID) [PMID 26186194, 33961781]; ANKHD1 (IntAct/BioGRID) [PMID 26186194, 28514442, 33961781]; ANKRD17 (IntAct/BioGRID) [PMID 26186194, 28514442, 33961781]; AP2M1 (IntAct/BioGRID) [PMID 24412244]; AQP6 (IntAct/BioGRID) [PMID 32296183]; AURKA (IntAct/BioGRID) [PMID 24412244]; B3GALNT2 (BioGRID) [PMID 26186194, 33961781]; BMPR1A (IntAct/BioGRID) [PMID 24412244]; BTRC (BioGRID) [PMID 36719100]; BUB1 (IntAct/BioGRID) [PMID 24412244]; CALR (IntAct/BioGRID) [PMID 28514442, 33961781]; CDKN2A (IntAct/BioGRID) [PMID 24412244]; CKMT1A (IntAct/BioGRID) [PMID 24412244]; CKMT1B (IntAct/BioGRID) [PMID 24412244]; CTNNA1 (IntAct/BioGRID) [PMID 24412244]; DCAF16 (IntAct/BioGRID) [PMID 26186194, 28514442, 33961781]; DCAF5 (BioGRID) [PMID 26186194]; DCAF8 (BioGRID) [PMID 33961781]; DICER1 (BioGRID) [PMID 26186194]; DLC1 (IntAct/BioGRID) [PMID 24412244]; ERBB2 (IntAct/BioGRID) [PMID 24412244]; FBLN1 (BioGRID) [PMID 26186194]; FBN2 (BioGRID) [PMID 26186194]; GAPDHS (BioGRID) [PMID 33961781]; H2BC20P (IntAct/BioGRID) [PMID 30021884].
SFRP4 interacts with H2BC21 (IntAct/BioGRID) [PMID 30021884]; HSD17B11 (IntAct/BioGRID) [PMID 32296183]; JPH3 (IntAct) [PMID 32814053]; KBTBD7 (BioGRID) [PMID 26186194]; LRP1B (BioGRID) [PMID 26186194]; MCC (IntAct/BioGRID) [PMID 24412244]; NARF (IntAct/BioGRID) [PMID 24412244]; NFKBIA (BioGRID) [PMID 36719100]; NRAS (IntAct/BioGRID) [PMID 24412244]; PASK (BioGRID) [PMID 26186194, 33961781]; PDGFRL (IntAct/BioGRID) [PMID 24412244]; PFKM (IntAct/BioGRID) [PMID 24412244]; PIK3CA (IntAct/BioGRID) [PMID 24412244]; PMS2 (IntAct/BioGRID) [PMID 24412244]; PPP2R3A (IntAct/BioGRID) [PMID 26186194, 28514442, 33961781]; PRKAR1B (IntAct/BioGRID) [PMID 26186194, 28514442, 33961781]; PTPN12 (IntAct/BioGRID) [PMID 24412244]; PTPRJ (IntAct/BioGRID) [PMID 24412244]; RASSF8 (BioGRID) [PMID 26186194]; SIRT1 (IntAct/BioGRID) [PMID 26186194, 28514442, 33961781]; SMAD4 (IntAct/BioGRID) [PMID 24412244]; TUBB1 (IntAct/BioGRID) [PMID 26186194, 28514442, 33961781]; UBE2O (BioGRID) [PMID 26186194].